# nitric oxide biosynthetic process

Organism: Saccharomyces cerevisiae S288C
Source: Gene Ontology annotations
Aspect: biological process
Evidence codes: IMP mutant phenotype

The chemical reactions and pathways resulting in the formation of nitric oxide, nitrogen monoxide (NO), a colorless gas only slightly soluble in water.

Genes annotated directly (1):
- TAH18 (NAPDH-dependent diflavin reductase): involved in, IMP PMID:23159617

Identifier: GO:0006809
Synonyms: nitric oxide anabolism; nitric oxide biosynthesis; nitric oxide formation; nitric oxide synthesis
Parent terms: is a biosynthetic process; is a nitric oxide metabolic process
